Gene list: GOBP_RESPONSE_TO_SYMBIONT
Species: Homo sapiens
Database: MSigDB 2026.2.Hs, GO biological process
Description: response to symbiont
Exact source: GO:0009608

Members (6):
C4BPA C4BPB REG3A SLC22A5 UGT2A1 UGT2A2
